detection of biotic stimulus
Homo sapiens, Harmonizome dataset GO Biological Process Annotations 2015

The series of events in which a biotic stimulus, one caused or produced by a living organism, is received and converted into a molecular signal. (Gene Ontology, GO_0009595)

Link: http://amigo.geneontology.org/amigo/term/GO:0009595
Set type: biological process

Genes (21):
- PGLYRP1 (peptidoglycan recognition protein 1)
- CRTAM (cytotoxic and regulatory T cell molecule)
- TREM2 (triggering receptor expressed on myeloid cells 2)
- PGLYRP4 (peptidoglycan recognition protein 4)
- NOD1 (nucleotide binding oligomerization domain containing 1)
- SMO (smoothened, frizzled class receptor)
- TLR1 (toll like receptor 1)
- NOD2 (nucleotide binding oligomerization domain containing 2)
- TLR2 (toll like receptor 2)
- PGLYRP2 (peptidoglycan recognition protein 2)
- PARG (poly(ADP-ribose) glycohydrolase)
- LBP (lipopolysaccharide binding protein)
- TLR4 (toll like receptor 4)
- CD1D (CD1d molecule)
- NLRP3 (NLR family pyrin domain containing 3)
- SCARB1 (scavenger receptor class B member 1)
- LY96 (lymphocyte antigen 96)
- NLRC4 (NLR family CARD domain containing 4)
- PGLYRP3 (peptidoglycan recognition protein 3)
- SSC5D (scavenger receptor cysteine rich family member with 5 domains)
- TLR6 (toll like receptor 6)
